Organism: Homo sapiens
Source: GenCC gene-disease validity submissions

Genes (1):
- PLPBP (pyridoxal phosphate binding protein): strong (autosomal recessive, Labcorp Genetics (formerly Invitae)) PMID:27912044 PMID:28391250; strong (autosomal recessive, PanelApp Australia) PMID:27912044 PMID:29689137; strong (autosomal recessive, G2P) PMID:27912044

Disease: epilepsy, early-onset, vitamin B6-dependent
Identifier: MONDO:0015005
